polyprenyldihydroxybenzoate methyltransferase activity
Caenorhabditis elegans, Gene Ontology annotations

Catalysis of the reaction: a 3,4-dihydroxy-5-all-trans-polyprenylbenzoate + S-adenosyl-L-methionine = a 3-methoxy,4-hydroxy-5-all-trans-polyprenylbenzoate + S-adenosyl-L-homocysteine + H+.

Identifier: GO:0010420
Synonyms: 3,4-dihydroxy-5-polyprenylbenzoic acid O-methyltransferase activity
Parent terms: is a S-adenosylmethionine-dependent methyltransferase activity
Aspect: molecular function
Evidence codes: IBA biological aspect of ancestor; IEA electronic annotation; IMP mutant phenotype

Genes annotated directly (3):
- coq-3 (Ubiquinone biosynthesis O-methyltransferase, mitochondrial): enables, IMP PMID:22735617; IEA; IBA
- prmt-6 (Methyltransferase domain-containing protein): enables, IBA
- prmt-4 (Methyltransferase domain-containing protein): enables, IBA
